microRNA set: response to parathyroid hormone
Species: Homo sapiens
Database: miEAA, miRPathDB GO Biological process mature

microRNAs (4):
hsa-miR-206 hsa-miR-22-3p hsa-miR-4720-3p hsa-miR-4804-3p
